embryonic/larval thoracic alary-related muscle cell
Drosophila melanogaster, FlyBase phenotype annotations (phenotypic class, or the anatomical structure affected)

Muscle cell of a thin, elongated, multinucleated visceral muscle that displays oblique orientation and extends over several adjacent segments, connecting the midgut to the exoskeleton. These muscles connect anteriorly to the exoskeleton via attachment to tendon cells along the posterior boundary of thoracic segments, and extend posteriorly, intertwining with cephalic tracheal branches, to attachment points on the midgut.

Identifier: FBbt:00046039
Synonyms: TARM
Parent terms: is a larval visceral muscle cell

Genes whose perturbation gives this phenotype (1):
- tup (tailup): tup<ex4> (embryonic stage) PMID:25209244
